Organism: Homo sapiens
Source: MSigDB 2026.2.Hs, GO biological process

Members (30):
- MTAP (methylthioadenosine phosphorylase)
- MTRR (5-methyltetrahydrofolate-homocysteine methyltransferase reductase)
- NT5C1B (5'-nucleotidase, cytosolic IB)
- ENOPH1 (enolase-phosphatase 1)
- ADK (adenosine kinase)
- MACROD2 (mono-ADP ribosylhydrolase 2)
- OARD1 (O-acyl-ADP-ribose deacylase 1)
- PNP (purine nucleoside phosphorylase)
- ENPP4 (ectonucleotide pyrophosphatase/phosphodiesterase 4)
- MACROD1 (mono-ADP ribosylhydrolase 1)
- GNMT (glycine N-methyltransferase)
- NUDT1 (nudix hydrolase 1)
- MRI1 (methylthioribose-1-phosphate isomerase 1)
- NT5C1A (5'-nucleotidase, cytosolic IA)
- DGUOK (deoxyguanosine kinase)
- AHCYL2 (adenosylhomocysteinase like 2)
- AHCY (adenosylhomocysteinase)
- MAPDA (N6-Methyl-AMP deaminase)
- BLOC1S6 (biogenesis of lysosomal organelles complex 1 subunit 6)
- AHCYL1 (adenosylhomocysteinase like 1)
- ACP3 (acid phosphatase 3)
- PGM2 (phosphoglucomutase 2)
- ADI1 (acireductone dioxygenase 1)
- APIP (APAF1 interacting protein)
- XDH (xanthine dehydrogenase)
- HPRT1 (hypoxanthine phosphoribosyltransferase 1)
- GDA (guanine deaminase)
- ADA (adenosine deaminase)
- ADA2 (adenosine deaminase 2)
- PRTFDC1 (phosphoribosyl transferase domain containing 1)

Gene list: GOBP_PURINE_NUCLEOSIDE_METABOLIC_PROCESS
purine nucleoside metabolic process
Exact source: GO:0042278
